Gene list: heme catabolic process (GO:0042167)
Species: Danio rerio
Database: FishEnrichr library GO Biological Process GeneRIF
Set type: genes linked to the term through PubMed papers that mention both

Genes (9):
blvrb, hmox1a, nfe2l2a, sod1, abcb10, keap1a, blvra, xgb, cat
